# phosphatidylinositol-mediated signaling

Organism: Bos taurus
Source: Gene Ontology annotations
Aspect: biological process
Evidence codes: IBA biological aspect of ancestor; IEA electronic annotation

The series of molecular signals in which a cell uses a phosphatidylinositol-mediated signaling to convert a signal into a response. Phosphatidylinositols include phosphatidylinositol (PtdIns) and its phosphorylated derivatives.

Genes annotated directly: involved in, IBA (8):
PI4KA, PI4KB, PLCB1, PIK3CA, PLCL2, PIK3C3, PLCB4, PLCG1

Genes annotated directly: involved in, IEA (4):
PIK3CG, PLCG2, MTMR14, PIK3C2G

Genes annotated directly: involved in, IBA; IEA (4):
PIK3CB, PIK3C2A, PIK3CD, PIK3C2B

Identifier: GO:0048015
Synonyms: phosphatidylinositol-mediated signal transduction; phosphatidylinositol-mediated signalling; phosphoinositide-mediated signaling; phosphoinositide-mediated signalling
Parent terms: is a intracellular signal transduction
